Organism: Homo sapiens
Source: Enrichr library Rare Diseases GeneRIF ARCHS4 Predictions
Set type: genes associated with a disease
Resource: https://www.ncbi.nlm.nih.gov/gene/about-generif

Genes (200):
A1CF A2M AADAC ABCB4 ABCC6 ABCG5 ABCG8 ACAA1 ACOT12 ACOX2 ACSM2A ACSM2B ACSM5 ADH1A ADH4 ADH6 AFM AGT AGXT AGXT2 AHSG AKR1C4 ALB ALDH4A1 ALDOB
AMBP ANG ANGPTL3 ANPEP AOX1 APCS APOA2 APOA5 APOC1 APOC2 APOC3 APOC4-APOC2 APOH APOM ARG1 ASGR1 ASGR2 ASL BAAT BHMT2 C1orf115 C2 C3 C3P1 C4A
C4B C4BPA C5 C6 C8A C8B C9 CCL15-CCL14 CES2 CFB CFHR2 CFHR3 CFHR4 CFHR5 CFI CIDEB CPB2 CREB3L3 CYP27A1 CYP2A6 CYP2C18 CYP2C8 CYP2C9 CYP2D6 CYP2E1
CYP2J2 CYP4A11 CYP4A22 CYP4F12 CYP4F2 CYP8B1 DPYS EHHADH ENTPD5 EPHX1 F11 F12 F13B F2 F5 F7 F9 FABP1 FGA FGB FGG FGL1 FMO3 FMO5 FTCD
G6PC1 GBA3 GCKR GJB1 GLTPD2 GLYCTK GPT GYS2 HAO1 HAO2 HGD HGFAC HNF4A HP HPD HPN HPR HPX HRG HSD17B6 HYAL1 INHBC ITIH1 ITIH2 ITIH3
ITIH4 KHK KNG1 MAOB MAT1A MBL2 MLXIPL MOGAT2 MST1 MST1P2 MTND4P20 MTTP NAT2 NR1H4 NR1I2 ORM1 ORM2 OTC PAH PC PCK1 PCK2 PLA2G12B PLG PLGLB2
PON1 POR PRAP1 PROC PRODH2 RP11-400G3.5 RP11-407N17.3 RP4-608O15.3 RP5-966M1.6 SAA4 SDS SEC16B SELENOP SEMA4G SERPINA1 SERPINA11 SERPINA4 SERPINA5 SERPINA7 SERPINC1 SERPIND1 SERPINF2 SLC22A1 SLC22A7 SLC25A47
SLC28A1 SLC2A2 SLC38A3 SLC39A14 SLC39A5 SLC5A9 SLCO1B1 SMLR1 SULT2A1 TAT TDO2 TF TM4SF5 TMEM176A TMEM37 TMEM82 TMPRSS6 UGT1A3 UGT1A4 UGT2B10 UGT2B4 UGT2B7 UROC1 VNN1 VTN

Gene list: Hyperlipoproteinemia type 4
